Organism: Mus musculus
Source: miEAA, miRPathDB GO Biological process mature

microRNAs (3):
mmu-miR-501-5p, mmu-miR-133b-3p, mmu-miR-133a-3p

microRNA set: mesenchyme development
